Gene set: tm4sf4
Species: Homo sapiens
Database: Harmonizome dataset GeneRIF Biological Term Annotations
Description: transmembrane 4 L six family member 4. The protein encoded by this gene is a member of the transmembrane 4 superfamily, also known as the tetraspanin family. Most of these members are cell-surface proteins that are characterized by the presence of four hydrophobic domains. The proteins mediate signal transduction events that play a role in the regulation of cell development, activation, growth and motility. This encoded protein is a cell surface glycoprotein that can regulate cell proliferation.[provided by RefSeq, Mar 2011] (NCBI Entrez Gene Database, 7104)
Set type: biological term
Association: gene-biological term associations from literature-supported statements describing functions of genes
Measurement: association by literature curation

Genes (3):
MMP26, SLC19A3, TM4SF4
